Organism: Homo sapiens
Source: Enrichr library DepMap WG CRISPR Screens Broad CellLines 2019
Set type: genes whose CRISPR knockout reduces the fitness of a cancer cell line
Resource: https://depmap.org/

Genes (419):
LCN10, TVP23C, CLK2, UCHL5, CCDC6, ATMIN, ARL4A, SPTSSA, RIPK3, GOLGA6L6, FBXL18, ITGAV, ASPM, AMD1, SH3PXD2A, ABT1, H2BC15, HCRTR1, AAAS, FRG1, CHTOP, DSCC1, BRD2, METTL23, ABCG1,
PRP4K, DDA1, CPAP, RTN4RL2, RRP36, PEX1, SIVA1, DNAAF5, INO80C, REXO2, TEPSIN, PFDN4, CARM1, TRNAU1AP, MED16, EED, PGLS, MIMS1, NUFIP1, DNAJA1, ADSS2, HEATR6, PDS5B, DDX19B, CERS2,
EXOC2, HEXIM1, MIB1, PSAT1, LGALS14, FUS, EAPP, UCN, TBP, XPO4, WDR88, CCS, EPC2, DNM1, DOLPP1, NCOA6, NSUN4, TMPO, PRODH2, PROCA1, SUPT3H, CDK5RAP2, H2BC10, CSDE1, KMT2B,
RBX1, CEP55, TRIP4, DPH5, SCRT1, ARHGEF7, SKAP1, AKIRIN1, OXSM, AP2B1, PMM2, CTU1, NPIPB6, TMEM167A, KMT2E, ACTG1, NPM3, RREB1, RPL13A, CHD7, SELENOO, MED24, OSBP, ZNF335, HK2,
PPME1, CCDC12, KIF22, FCGR1BP, ITGB5, TRMT61A, EMC6, UBIAD1, RPIA, RFK, MTRNR2L1, MAEA, PDCD6IP, OGDH, GPR61, ACSL3, DMKN, SAP130, ABHD17A, CDK2AP2, ITPK1, TTC5, PSMD9, SRSF5, TMCO6,
KDM4A, POLR1G, CNOT6L, ADPRS, NXT1, CD2BP2, LENG1, AHSA1, ELMO2, KIF20A, SLC35G6, TSSK4, MRPL46, ARID1B, FBXO42, UNC119, ARID3A, H2BC18, MT2A, NCDN, ASF1B, WWTR1, WDTC1, TTF1, TENT4B,
H3-3B, GEMIN2, KPNA2, NUP188, NAA40, GON4L, KMT5A, CKAP2, TAF6L, MAG, XRCC1, BRAT1, PDCL, SCAF4, DPH2, SMARCA4, MTCH2, SPDYE1, VCL, KLF16, ANKRD17, BET1, CDCA3, CTXN1, ALG8,
HJV, ARMC6, PAXIP1, FAAP24, PPP2R2A, HNRNPA2B1, PPIAL4D, DHX35, GGNBP2, MEN1, NUDT17, CYFIP1, MET, LCMT1, PAGR1, TBL1XR1, EIF4E2, CRIPT, IDH3A, TLK2, DLST, PEX6, SREK1, DDI2, WAPL,
DNAJB6, SMARCA5, NUP58, BLOC1S3, XPOT, CEP152, DPF2, MARCHF9, PRPF39, UTP6, SLC16A1, ARPC2, ELOF1, ATRN, STMN1, UGP2, GPR137, WDR83, REEP1, FOXM1, BCAN, SPAG5, RHEB, ZNF599, CRAMP1,
ILK, SETD1B, BTAF1, INTS12, TIPRL, SUDS3, ZNF658, OST4, PCNX3, PRAC1, PEX26, MICOS13, BRD8, FBXO28, FBXO11, TXN2, PUM1, ST20, USH1G, DGCR6L, TUBB4B, ENSA, NAGLU, AHCYL1, THUMPD1,
H4C12, ZFAND5, LIMS1, ACTR3, HASPIN, MED25, CASC3, SETD5, SMPD4, USP19, DCPS, ZNF638, H3C1, BLTP2, MED31, CNOT10, GPHRA, LDB1, LTB4R2, RSU1, ANKRD11, SSB, KLF6, RBM27, MSL1,
TRIM37, SMAGP, CHST8, FOSL1, ALG12, PDS5A, DPH1, RANBP3, TRIR, WDR83OS, GTF2H2, TRNP1, YPEL1, FANCM, TAF13, ZBTB7A, RELA, RIF1, WBP4, GNPNAT1, LINC02875, WRAP53, RBM33, VDAC1, RANBP1,
CAMLG, YTHDF2, CCDC137, EAF1, H2AC18, RBM4, PABIR1, ARID2, VCPIP1, NSRP1, SLC31A1, CDIN1, TRIP12, EPC1, PALB2, ESCO2, STT3B, CASZ1, SCNM1, ALG6, CDS2, PXN, HSPA8, UPF3A, NOSIP,
DNAJC19, FLII, CIT, MBTD1, CHTF18, LUC7L2, ASH2L, PARD3, RNF41, FIBP, C8orf33, DDX39A, IPPK, KMT2D, DDX39B, INO80B, BPTF, GABPB1, ASCC3, ARMC5, ZC3H13, PSME3, LEMD2, SLC3A2, RPE65,
MTF1, ZNF511, GLRX3, CORO6, TXNDC9, EP300, CLCC1, CAND1, AMBRA1, NGLY1, SP2, CD1D, SNRPB2, NUP50, ASF1A, MSRB1, SERF2, ATP23, GFPT1, KDSR, MGRN1, PSMF1, IPMK, RHOF, LSM10,
NEMF, CWC25, NCOA5, UAP1, CKAP2L, MDC1, ALG5, TUBD1, MCRS1, PARD6B, COP1, HAPLN2, MYO18A, RAC3, FADD, DAZAP1, JUNB, OGFR, PIP5K1A, LIN37, PGM3, OSBPL7, NUP37, TRA2A, TMED10,
TOMM70, CDK4, LMNB1, ZNF155, VPS72, IWS1, MYLK2, UMPS, GPI, MEX3A, ME2, PNISR, CHD1, COA5, CRTC2, CNOT7, ACTR5, NPIPA5, SLBP

Gene set: NCI-H2286
